Chylomicron Retention Disease
Homo sapiens, Harmonizome dataset DisGeNET Gene-Disease Associations

Chylomicron retention disease (CRD) is a type of familial hypocholesterolemia characterized by malnutrition, failure to thrive, growth failure, vitamin E deficiency and hepatic, neurologic and ophthalmologic complications. (Orphanet Rare Disease Ontology, Orphanet_71)

Link: https://www.disgenet.org/browser/0/1/0/C0795956
Set type: disease
Association: gene-disease associations curated from genetic association studies
Measurement: genetic association by data aggregation from genome-wide association and other genetic association studies

Genes (10):
- APOA1 (apolipoprotein A1)
- APOB (apolipoprotein B)
- GBE1 (1,4-alpha-glucan branching enzyme 1)
- IQGAP1 (IQ motif containing GTPase activating protein 1)
- MT1B (metallothionein 1B)
- MTTP (microsomal triglyceride transfer protein)
- PITPNA (phosphatidylinositol transfer protein alpha)
- SAR1A (secretion associated Ras related GTPase 1A)
- SAR1B (secretion associated Ras related GTPase 1B)
- TMPRSS15 (transmembrane serine protease 15)
